# 2-oxoglutarate metabolic process

Organism: Drosophila melanogaster
Source: Gene Ontology annotations
Aspect: biological process
Evidence codes: IBA biological aspect of ancestor; IDA direct assay; IEA electronic annotation; ISS sequence or structural similarity; NAS non-traceable author statement

The chemical reactions and pathways involving oxoglutarate, the dianion of 2-oxoglutaric acid. It is a key constituent of the TCA cycle and a key intermediate in amino-acid metabolism.

Genes annotated directly (9):
- CG1544 (uncharacterized protein): involved in, NAS PMID:37272588
- CG1640 (uncharacterized protein): involved in, ISS
- CG33791 (uncharacterized protein): involved in, NAS PMID:37272588
- CG44242 (uncharacterized protein): involved in, IEA
- CG5214 (uncharacterized protein): involved in, NAS PMID:37272588
- Dld: involved in, NAS PMID:37272588; IBA
- Got1 (Glutamate oxaloacetate transaminase 1): involved in, IDA PMID:3106567; IDA PMID:823072
- Got2 (Glutamate oxaloacetate transaminase 2): involved in, ISS
- Ogdh (Oxoglutarate dehydrogenase): involved in, NAS PMID:37272588; ISS

Complexes and other annotated entities (3):
- Mitochondrial 2-oxoglutarate dehydrogenase complex, CG33791 variant: involved in, NAS PMID:37272588
- Mitochondrial 2-oxoglutarate dehydrogenase complex, ODGH variant: involved in, NAS PMID:37272588
- Mitochondrial 2-oxoglutarate dehydrogenase complex,CG1544 variant: involved in, NAS PMID:37272588

Identifier: GO:0006103
Synonyms: 2-ketoglutarate metabolic process; 2-ketoglutarate metabolism; 2-oxoglutarate metabolism; alpha-ketoglutarate metabolic process; alpha-ketoglutarate metabolism; alpha-oxoglutarate metabolic process
Parent terms: is a dicarboxylic acid metabolic process
Child terms with annotated genes: 2-oxoglutarate decarboxylation to succinyl-CoA (4)
